# DNA-binding transcription activator activity

Organism: Candida parapsilosis CDC317
Source: Gene Ontology annotations
Aspect: molecular function
Evidence codes: IEA electronic annotation

A DNA-binding transcription factor activity that activates or increases transcription of specific gene sets.

Genes annotated directly (2):
- HAL9 (Hal9p): enables, IEA
- MRR1 (Mrr1p): enables, IEA

Further genes annotated to more specific terms (7):
CAP1 CGA1 HAP3 RFX1 SKN7 SWI6 ZCF19

Identifier: GO:0001216
Parent terms: is a DNA-binding transcription factor activity
Child terms with annotated genes: DNA-binding transcription activator activity, RNA polymerase II-specific (7)
